# Dyggve-Melchior-Clausen disease

Organism: Xenopus laevis
Source: Alliance of Genome Resources disease annotations
Evidence codes: IEA electronic annotation

A spondyloepimetaphyseal dysplasia characterized by clawed fingers, platyspondyly of the spine, abnormalities of the iliac crest, intellectual disability and mucopolysaccharide in the urine that has material basis in homozygous or compound heterozygous mutation in the DYM gene on chromosome 18q21.

Associated genes (1):
- dym.L (dymeclin L homeolog): implicated via orthology, IEA based on DYM (Hsa)

Further genes annotated to more specific terms (2):
rab33b.L rab33b.S

Identifier: DOID:0111167
Synonyms: DMC; DMC disease; Dyggve-Melchior-Clausen syndrome; Dyggve-Melchior-Clausen syndrome X linked; pseudo-Morquio disease type I
Parent terms: is a autosomal recessive disease; is a spondyloepimetaphyseal dysplasia; is a intellectual disability; is a syndrome; is a Dwarfism
Child terms with annotated genes: Smith-McCort dysplasia (3)
